# Chromosome 3

Organism: Sus scrofa
Source: miEAA, miRBase Chromosomes precursor

microRNAs (18):
ssc-let-7a-2, ssc-let-7d, ssc-let-7f-2, ssc-mir-1842, ssc-mir-216-1, ssc-mir-217-1, ssc-mir-324, ssc-mir-339-1, ssc-mir-365-1, ssc-mir-7135, ssc-mir-7137, ssc-mir-9785, ssc-mir-9789, ssc-mir-9796, ssc-mir-9811, ssc-mir-9817, ssc-mir-9855-1, ssc-mir-9855-2
